Disease: aortic atherosclerosis
Species: Rattus norvegicus
Database: Rat Genome Database disease ontology annotations
Description: An atherosclerosis of the aorta.
Identifier: DOID:10230
Synonyms: atherosclerosis of aorta
Parent terms: is a atherosclerosis; is a aortic disease
Evidence codes: IEP expression pattern; IMP mutant phenotype; ISO sequence orthology

Genes annotated directly (15):
- Abca1 (ATP binding cassette subfamily A member 1): ISO PMID:33035679
- Apoe (apolipoprotein E): IMP PMID:29459263
- Capn1 (calpain 1): IEP PMID:23006733
- Edn1 (endothelin 1): exacerbates, ISO PMID:32533834
- Icam1 (intercellular adhesion molecule 1): treatment, IEP PMID:32397494
- Il33 (interleukin 33): ISO PMID:31043075
- Ldlr (low density lipoprotein receptor): IMP PMID:29459263
- Ldlr<em1Dlli>: IMP PMID:29459263
- Mir223 (microRNA 223): ISO PMID:26065992
- Myocd (myocardin): ISO PMID:33035679 | exacerbates, ISO PMID:33035679
- Nox1 (NADPH oxidase 1): ameliorates, ISO PMID:32533834
- Ppbp (pro-platelet basic protein): ISO PMID:17045893
- Sele (selectin E): treatment, IEP PMID:32397494
- Soat1 (sterol O-acyltransferase 1): ameliorates, ISO PMID:30282838
- Vcam1 (vascular cell adhesion molecule 1): treatment, IEP PMID:32397494
